NALM16
Homo sapiens, Harmonizome dataset DepMap CRISPR Gene Dependency

B-Lymphoblastic Leukemia/Lymphoma cell line (Cancer Dependency Map)

Link: https://depmap.org/portal/cell_line/ACH-001993
Set type: cell line
Association: gene-cell line associations by sensitivity of cell line to gene knockdown
Measurement: relative cell proliferation

Genes (680):
ERAS, HIVEP2, TFDP2, ERG, PLCB1, LPAR5, PRLH, NFATC3, ESRRB, PHLPP1, ID3, P2RX1, SERPINA1, RASA2, TSKS, POFUT2, CIROZ, NEURL1B, POR, ITPR2, COL18A1, OR8D1, LEF1, BDKRB1, CSNK1D,
ZNF592, KCNJ6, AQP1, SERPINA6, ADSS1, ANKH, NALCN, EVL, ASIC4, DYNC2I1, NMB, ASB3, IGFBP1, SSTR4, CIMAP2, RASGRF2, BAIAP3, ZSCAN5A, MEF2C, PAX4, SPI1, NRP2, DUOXA2, ATP6V0A2, TMED9,
FAM162A, CORO1B, SPPL3, OR6F1, PAX5, ZNF777, FGF18, MLNR, KAT2B, DNASE1L1, RTL1, ALAS2, OGFOD3, KIF1B, SLC25A29, PARD6G, PACS2, OPRK1, RPL3L, MSI2, ATF7IP, TRIM8, BNIP5, LRP2, DNASE1,
PRICKLE3, EPB42, CDSN, ETNK2, LIMS2, OR2Y1, GUCA1B, GRP, EBF1, MN1, WFIKKN1, SLC14A1, APOC3, CRYM, RUNX1, SSPN, IFNLR1, DOK6, EFHD2, ELFN1, GRXCR1, SLC25A23, PTCH2, ZBTB7C, RSPO4,
WDR6, MYO5B, SOX4, S100Z, ZNF384, TSGA13, KIF26A, FRMD6, UNC93A, TRIB2, BID, ZNF18, GRIA1, FAM181A, MAGEB3, PTGR3, MYL3, IDH3G, GRM2, APOM, KBTBD11, DNMT3B, RALGAPA2, LRP8, TBX4,
CATIP, KLHL35, CNTF, CAPN3, CCL14, SIGLEC1, DLK1, CDK5, CLIP3, SAP25, B4GALNT3, TRIM54, KCTD16, CCDC9, ATN1, PCDHB6, FZD9, PAN3, UNC45B, FAH, EXOC6, SLC16A8, CDC42BPB, GPR27, SELENON,
TSPAN15, BSX, INTU, LAMB2, XCR1, TALDO1, RCE1, FSTL1, HSD11B1, IRF4, KDM5C, GARIN1A, FBXW5, VPS8, AFF4, ARHGAP23, FOXN4, CPA4, FUT2, PBX4, SUV39H1, CRYGN, ASPRV1, GPR132, MAGEA8,
CADM1, RIMKLB, GCSAML, COX6A2, CFAP410, RIC8A, HIP1, TRIM56, GRHPR, TMBIM1, SLC23A3, CTNNBIP1, NFATC1, RASL10A, EHD2, ZNF608, COL25A1, CUEDC1, FUT6, GLRX2, TLR2, GNAQ, PITPNM3, TMEM268, STK10,
TCL1A, GLB1L3, MAST2, SACK1E, CENPF, LCP2, KRTCAP3, CCDC33, SELENOW, NAB2, SYCE1L, CMTM4, PTGES3, SMURF1, ERMAP, LZTR1, PAPLN, DCLK2, ZNF185, MROH7, NLRP5, ZNF746, H3C10, VCPKMT, NWD1,
HSPB1, SLC6A20, NEK1, PLD4, NTF3, RPL10L, ADCY9, ZC3H4, PDZD8, HERC5, VIPR2, FAT2, CNTNAP1, KRTAP3-2, PPL, SGPP1, PCDHGA4, AVP, HSPG2, C16orf86, IRGC, SMIM1, OTP, CNOT12, BLOC1S4,
GCNT3, LRRC74A, KRT12, EGR1, ABTB1, COL4A2, ZNF385B, SEL1L3, DYNC1LI1, EREG, LEMD3, KCNJ11, CROCC, PPP2R5B, SLC17A4, FHDC1, TEX13B, THAP4, DMRTA1, PRM2, SAMD15, SLC33A2, PIK3CD, PRLHR, NTSR2,
PLEKHG5, SLC66A2, PLEKHB1, SLC5A6, PANX2, C1QTNF4, SNX21, CNPY4, FDX1, CTNS, ADGRG7, MYB, HTR1D, MAG, SMOC1, TRPM4, C6, SLC37A2, SMPDL3B, CDH15, WDR17, OR2C3, PLEKHG4B, IGSF5, CNIH4,
FBXO44, TEX36, ACYP2, TKFC, C1QTNF7, SHROOM3, ZSCAN18, APC, COTL1, RPS6KA1, ERG28, FGF11, TUBA1A, GLYAT, BHMT2, SERINC2, EPC1, OR52I1, AK7, CEP170B, RAC3, IL5, ASAP2, FNDC10, SLC26A9,
SLC25A43, BIRC2, SLC12A2, TAMALIN, CREG2, DCAF10, FAM219B, IL15, DMD, SHISA7, WDR83OS, PM20D2, MKS1, HNRNPUL2, SERPINA4, GATD1, SLIT1, AIPL1, C6orf136, OR10K1, FAABTP, VEGFA, CEP164, UBE4B, CABP7,
ZNF326, SCN2A, MOS, DPPA4, TOMM5, GARIN4, WDR62, PHYKPL, TGFBRAP1, NFASC, LDHD, TMEM74B, ADGRL1, WIPF1, CALML5, PRAM1, MIB1, ZDHHC12, NTPCR, KIF1A, KRTAP19-1, TMCO5A, KMT2A, COP1, ANHX,
SUSD2, NPAS1, TMEM132D, PCDHA13, CTNND2, VWF, PLA2G4D, FBXL13, PRKX, KIFC3, CFAP91, CDX2, ARHGEF25, NR2F6, PNKD, SFT2D3, GCGR, CCND3, STIM2, A3GALT2, SLC2A8, RD3, FGF2, TNFRSF13C, SYTL3,
MANF, MELTF, PROCA1, AK2, NAA80, TM4SF5, CBFB, KLHDC1, ACAP3, ADAMTS15, UNC5CL, OR1N2, SOCS4, HIF1AN, SLC12A4, DCAF5, PRR22, ST8SIA3, NFKBIB, GATAD1, HOXD13, TTBK1, CFAP73, CCT8L2, SLC35A1,
LYPLA1, BDKRB2, OTX1, RHOJ, CCDC184, CTBP2, CRACR2B, ZBTB45, DALRD3, KCNK7, PI4K2B, CCN4, SENP5, RTL8B, EXOC3L4, CCIN, C2orf68, MKI67, RTL8A, SLC25A19, USH1G, SCRIB, TRIM28, KCNE3, TRPC5,
ASTL, LAGE3, SCX, DET1, CYP2J2, CYB561D1, NAA38, FUT7, TAS2R10, NPAS2, NLRX1, POLDIP3, SMARCD1, CBY2, HABP2, SDHAF1, OR5M11, TRPM6, SH3TC1, ATP1B3, NKX2-3, DCAF15, RTN4RL2, AGXT, ADAM8,
SMARCC1, TEX44, CDC25A, IL17D, IGF2, SMIM5, IWS1, COL2A1, NECTIN2, DMRTB1, H1-2, LRRC38, FGA, PTPRU, POMGNT2, RPRML, APOE, ZMYND8, LYG2, IL36RN, CSMD2, SLC7A6, RESP18, FKBP1A, IDUA,
LGALS4, GPR153, YWHAQ, XPC, HEATR4, CYP27A1, C3orf38, EPHA1, OR1J2, TMC2, IZUMO2, PCDHGB3, GPR156, OTUD3, EPC2, SLC19A3, IRAK1BP1, CHCHD3, DNAJC19, CIC, FLVCR2, VTCN1, ABCA2, REXO4, ZFAND5,
RBFOX1, FLT4, SPZ1, PTGER4, CEBPA, C16orf95, NHERF2, CDKN2A, C1QTNF8, YTHDF2, PCGF1, BPIFB4, KCNH6, ZNF671, ZNF223, NMNAT1, SPOCK2, CXCL16, PPP2R2C, KHDC4, GRIN2B, TMIGD3, TIMP1, CLTA, RPS6KL1,
RAB13, MUC17, LRAT, KIAA2013, AGRN, RIPOR3, USP47, TAS2R38, SBK1, DNAJC16, PANX3, INSM1, RNF215, CIMIP2A, COBL, MED15, TADA2B, ZEB2, PLAU, PRCC, CEP43, CDH4, MLIP, SLX9, HOXD11,
CDX4, VGLL1, LRRC37A3, RABIF, CADPS2, CRAMP1, ICMT, TMEM242, METTL2A, FBXL14, IZUMO1, ACHE, ABHD5, NTN1, ADO, OR2D2, FFAR4, NHERF4, FAM229A, MGARP, SYNPO2L, CCDC24, HYAL2, BAIAP2L2, HDHD3,
MTHFR, SSH3, TMEM176B, FUT4, PDCL, OR5A1, PLAAT5, FAM107A, ARID1A, TOGARAM2, PPP1R16A, CST2, NSMF, AZU1, HEXD, DLD, DCAF4L2, ITGA11, BRPF1, H2AC25, NPB, NFE2L3, HSD11B2, TMEM151B, ART1,
UNK, STRIP1, CEP131, PRMT6, BARX1, KLHDC3, CLIP2, HAVCR1, FAM135B, DCAF8L2, BFSP2, SNAP47, TNKS, PCDHGB2, SETD2, ELOF1, EMILIN2, GPA33, CPE, OR9I1, HS3ST3B1, VPS9D1, TMX2, PAQR5, SPACA4,
THAP10, BEX5, C9orf43, MTFP1, FSCN3, DRD5, CD163L1, CARM1, ELF1, RAPGEF4, PRSS33, DHODH, PPM1E, CPD, LRP11, PBXIP1, ZFX, CLNK, MXRA7, DISP3, PGAM4, STAR, EIF4EBP3, NEURL1, DRAP1,
CSF2, LRRC1, NMRK2, LPO, MALSU1
